# NOC2

Organism: Saccharomyces cerevisiae
Source: YeastEnrichr library PPI Hubs BioGRID 2018
Set type: interaction partners of the named gene

Genes (134):
- BRE5 (Bre5p)
- BRX1 (ribosome biogenesis protein BRX1)
- BUL2 (ubiquitin-ubiquitin ligase BUL2)
- CBF5 (pseudouridine synthase CBF5)
- CIC1 (Cic1p)
- CRM1 (exportin CRM1)
- DBP10 (ATP-dependent RNA helicase DBP10)
- DBP2 (DEAD-box ATP-dependent RNA helicase DBP2)
- DBP7 (putative ATP-dependent RNA helicase)
- DHH1 (DExD/H-box ATP-dependent RNA helicase DHH1)
- DRS1 (putative ATP-dependent RNA helicase)
- DSN1 (MIND complex subunit DSN1)
- EBP2 (Ebp2p)
- ECM16 (ATP-dependent RNA helicase ECM16)
- ERB1 (ribosome biogenesis protein ERB1)
- FPR4 (peptidylprolyl isomerase FPR4)
- GAR1 (H/ACA snoRNP pseudouridylase subunit GAR1)
- GIS2 (mRNA-binding translational activator GIS2)
- HAS1 (ATP-dependent RNA helicase HAS1)
- HHO1 (histone H1)
- HHT1 (histone H3)
- HHT2 (histone H3)
- HRK1 (putative serine/threonine protein kinase HRK1)
- HTA2 (histone H2A)
- LOC1 (Loc1p)
- MAG2 (RING-type E3 ubiquitin transferase MAG2)
- MAK11 (Mak11p)
- MAK16 (ribosome biosynthesis protein MAK16)
- MAK21 (RNA-binding ribosome biosynthesis protein MAK21)
- MAK5 (ATP-dependent RNA helicase)
- MRT4 (ribosome assembly factor MRT4)
- NAT3 (peptide alpha-N-acetyltransferase complex B subunit NAT3)
- NHP2 (snoRNA-binding protein NHP2)
- NIP7 (ribosome biosynthesis protein NIP7)
- NMD3 (ribosome-binding protein NMD3)
- NOC2 (mRNA-binding ribosome synthesis protein NOC2)
- NOC3 (Noc3p)
- NOC4 (ribosome biosynthesis protein NOC4)
- NOG1 (putative GTPase NOG1)
- NOG2 (putative GTPase NOG2)
- NOP1 (rRNA methyltransferase NOP1)
- NOP12 (rRNA-processing protein NOP12)
- NOP13 (Nop13p)
- NOP15 (rRNA-binding ribosome biosynthesis protein NOP15)
- NOP16 (Nop16p)
- NOP2 (rRNA (cytosine-C5-)-methyltransferase NOP2)
- NOP4 (mRNA-binding ribosome biosynthesis protein NOP4)
- NOP53 (Nop53p)
- NOP58 (RNA-processing protein NOP58)
- NOP6 (Nop6p)
- NOP7 (mRNA-binding ribosome synthesis protein NOP7)
- NOP8 (Nop8p)
- NSA1 (ribosome biosynthesis protein NSA1)
- NSA2 (rRNA-processing protein NSA2)
- NUG1 (RNA-binding GTPase NUG1)
- NUP116 (FG-nucleoporin NUP116)
- ORC1 (origin recognition complex subunit 1)
- PAB1 (polyadenylate-binding protein)
- PDP3 (Pdp3p)
- PRP43 (DEAH-box ATP-dependent RNA helicase PRP43)
- PTC5 (type 2C protein phosphatase PTC5)
- PUF3 (mRNA-binding protein PUF3)
- PUF6 (Puf6p)
- PWP1 (rRNA-processing protein PWP1)
- RDN37-1 (miscRNA)
- RDN37-2 (miscRNA)
- REA1 (AAA family ATPase midasin)
- RIX1 (Rix1p)
- RIX7 (putative AAA family ATPase RIX7)
- RLP24 (ATPase-activating ribosome biosynthesis protein)
- RLP7 (Rlp7p)
- RPC82 (DNA-directed RNA polymerase III subunit C82)
- RPF1 (rRNA-binding ribosome biosynthesis protein RPF1)
- RPF2 (rRNA-binding ribosome biosynthesis protein RPF2)
- RPL10 (60S ribosomal protein uL16 RPL10)
- RPL11A (60S ribosomal protein uL5 RPL11A)
- RPL12A (60S ribosomal protein uL11 RPL12A)
- RPL13A (60S ribosomal protein eL13 RPL13A)
- RPL14A (60S ribosomal protein eL14 RPL14A)
- RPL15A (60S ribosomal protein eL15 RPL15A)
- RPL16A (60S ribosomal protein uL13 RPL16A)
- RPL17A (60S ribosomal protein uL22 RPL17A)
- RPL18A (60S ribosomal protein eL18 RPL18A)
- RPL19A (60S ribosomal protein eL19 RPL19A)
- RPL20A (60S ribosomal protein eL20 RPL20A)
- RPL23A (60S ribosomal protein uL14 RPL23A)
- RPL24A (60S ribosomal protein eL24 RPL24A)
- RPL25 (60S ribosomal protein uL23 RPL25)
- RPL3 (60S ribosomal protein uL3 RPL3)
- RPL32 (60S ribosomal protein eL32 RPL32)
- RPL33A (60S ribosomal protein eL33 RPL33A)
- RPL34A (60S ribosomal protein eL34 RPL34A)
- RPL36A (60S ribosomal protein eL36 RPL36A)
- RPL39 (60S ribosomal protein eL39 RPL39)
- RPL4A (60S ribosomal protein uL4 RPL4A)
- RPL4B (60S ribosomal protein uL4 RPL4B)
- RPL5 (60S ribosomal protein uL18 RPL5)
- RPL6A (60S ribosomal protein eL6 RPL6A)
- RPL7A (60S ribosomal protein uL30 RPL7A)
- RPL8A (60S ribosomal protein eL8 RPL8A)
- RPL9A (60S ribosomal protein uL6 RPL9A)
- RPP0 (60S ribosomal protein uL10 RPP0)
- RPP1A (ribosomal protein P1 RPP1A)
- RPP1B (ribosomal protein P1 RPP1B)
- RPP2A (ribosomal protein P2 RPP2A)
- RPP2B (ribosomal protein P2 RPP2B)
- RRP1 (Rrp1p)
- RRP14 (ribosome biosynthesis protein RRP14)
- RRP17 (rRNA-processing protein RRP17)
- RRP5 (Rrp5p)
- RRS1 (ribosome biogenesis protein RRS1)
- SBP1 (Sbp1p)
- SFA1 (bifunctional alcohol dehydrogenase/S-(hydroxymethyl)glutathione dehydrogenase)
- SKI3 (SKI complex subunit tetratricopeptide repeat protein SKI3)
- SMT3 (SUMO family protein SMT3)
- SNR17A (ncRNA)
- SNR17B (ncRNA)
- SPB1 (27S pre-rRNA (guanosine2922-2'-O)-methyltransferase)
- SPB4 (ATP-dependent RNA helicase SPB4)
- SPC24 (kinetochore-associated Ndc80 complex subunit SPC24)
- SSF1 (rRNA-binding ribosome biosynthesis protein)
- STM1 (Stm1p)
- TIF6 (translation initiation factor 6)
- TSL1 (trehalose 6-phosphate synthase/phosphatase complex subunit)
- UBC9 (E2 SUMO-conjugating protein UBC9)
- UBP10 (ubiquitin-specific protease UBP10)
- UBP3 (mRNA-binding ubiquitin-specific protease UBP3)
- ULP2 (SUMO protease ULP2)
- URB1 (Urb1p)
- UTP22 (rRNA-processing protein UTP22)
- VAM6 (Vam6p)
- YMR1 (phosphatidylinositol-3-phosphatase YMR1)
- YRA1 (RNA-binding protein YRA1)
- YTM1 (Ytm1p)
